Set: piRNA processing
Species: Homo sapiens
Database: Harmonizome dataset GO Biological Process Annotations 2025
Link: http://amigo.geneontology.org/amigo/term/GO:0034587
Set type: biological process
Association: gene-biological process associations from curated gene annotations
Measurement: association by literature curation

Genes (20):
- DDX4 (DEAD-box helicase 4)
- EXD1 (exonuclease 3'-5' domain containing 1)
- FKBP6 (FKBP prolyl isomerase family member 6 (inactive))
- GPAT2 (glycerol-3-phosphate acyltransferase 2, mitochondrial)
- HENMT1 (HEN methyltransferase 1)
- MAEL (maelstrom spermatogenic transposon silencer)
- MOV10L1 (Mov10 like RNA helicase 1)
- PIWIL1 (piwi like RNA-mediated gene silencing 1)
- PIWIL2 (piwi like RNA-mediated gene silencing 2)
- PIWIL3 (piwi like RNA-mediated gene silencing 3)
- PIWIL4 (piwi like RNA-mediated gene silencing 4)
- PLD6 (phospholipase D family member 6)
- PNLDC1 (PARN like ribonuclease domain containing exonuclease 1)
- TDRD1 (tudor domain containing 1)
- TDRD12 (tudor domain containing 12)
- TDRD6 (tudor domain containing 6)
- TDRD7 (tudor domain containing 7)
- TDRD9 (tudor domain containing 9)
- TDRKH (tudor and KH domain containing)
- TEX15 (testis expressed 15, meiosis and synapsis associated)
